GO term: transcription elongation by mitochondrial RNA polymerase
Species: Danio rerio
Database: Gene Ontology annotations
Description: The extension of an RNA molecule after transcription initiation and promoter clearance at mitochondrial promoter by the addition of ribonucleotides catalyzed by a mitchondrial RNA polymerase.
Identifier: GO:0006392
Synonyms: RNA elongation from mitochondrial promoter; transcription elongation from mitochondrial promoter
Parent terms: is a mitochondrial RNA metabolic process; is a DNA-templated transcription elongation; part of mitochondrial transcription
Aspect: biological process
Evidence codes: IEA electronic annotation

Genes annotated directly (1):
- tefm (transcription elongation factor, mitochondrial): involved in, IEA
